# protein phosphatase regulator activity

Organism: Gallus gallus
Source: Gene Ontology annotations
Aspect: molecular function
Evidence codes: IBA biological aspect of ancestor; IEA electronic annotation; ISS sequence or structural similarity

Binds to and modulates the activity of a protein phosphatase.

Genes annotated directly (7):
- ARPP19 (cAMP regulated phosphoprotein 19): enables, ISS
- ENSA (endosulfine alpha): enables, ISS
- PPP1R7 (protein phosphatase 1 regulatory subunit 7): enables, IBA; IEA
- PPP2R2D (protein phosphatase 2 regulatory subunit Bdelta): enables, IEA; IBA; ISS
- PPP4R2 (protein phosphatase 4 regulatory subunit 2): enables, IEA; IBA
- PPP6R2 (protein phosphatase 6, regulatory subunit 2): enables, IBA; IEA
- PPP6R3 (protein phosphatase 6 regulatory subunit 3): enables, IBA; IEA

Genes annotated directly: enables, IEA (15):
ANKRD28, CSNK2A1, PPP1R14C, PPP1R16B, PPP1R8, PPP2R2A, PPP2R2B, PPP2R2C, PPP2R5A, PPP2R5C, PPP2R5D, PPP2R5E, PPP4R3A, PPP4R3B, PTPA

Genes annotated directly: enables, IBA (7):
PPP2R3A PPP4R4 PPP4R1L IGBP1 PPP4R1 WBP11 PPP2R3B

Further genes annotated to more specific terms (35):
A0A8V0XYB6, A0A8V1A9Q8, AMBRA1, B3GAT3, CALM1, CIP2A, CRY2, GNA12, HSP90AB1, HSP90B1, LGALS3, LMTK2, MYOZ1, PABIR1, PABIR2, PHACTR1, PHACTR2, PHACTR3, PHACTR4, PPME1, PPP1R12A, PPP1R12B, PPP1R14D, PPP1R17, PPP1R1A,
PPP1R1B, PPP1R1C, PPP1R2, PPP3R1, RCAN1, RCAN3, SLC39A10, TIPRL, VCAN, YWHAB

Identifier: GO:0019888
Parent terms: is a phosphatase regulator activity
Child terms with annotated genes: protein phosphatase inhibitor activity (27); calcium-dependent protein serine/threonine phosphatase regulator activity (3); myosin phosphatase regulator activity (3); protein phosphatase activator activity (16)
